osteoclast
Homo sapiens, Harmonizome dataset TISSUES Text-mining Tissue Protein Expression Evidence Scores

A large multinucleate cell found in growing bone that resorbs bony tissue, as in the formation of canals and cavities. (BRENDA Tissue and Enzyme Source Ontology, BTO_0000968)

Set type: tissue
Association: protein-tissue associations from automated text-mining of biomedical literature
Measurement: association by text-mining

Genes (699):
TNFRSF11B, ACP3, CTSK, TNFSF11, PTH, NFATC1, BGLAP, CALCR, CALCA, ALPL, ALPG, ALPP, PTHLH, DCSTAMP, SPP1, TCIRG1, SOST, RUNX2, NFAT5, CSF1R, TRAF6, CLCN7, TNFRSF11A, OSCAR, SEBOX,
ACP5, IL6, TNF, SP7, MMP9, BMP2, FOS, CA2, CSF1, MITF, CD68, IBSP, SRC, OSTM1, DNAH8, TYROBP, IL1A, DKK1, CTSS, TGFB1, IL1B, ATP12A, ATP4A, OCSTAMP, SH3BP2,
FDPS, ATP6V0A1, IGF1, MMP13, SQSTM1, ATP6V0A2, IL11, ESR1, AKT1, VDR, VAV3, JUN, CCL3, ATP6V0D2, LRP5, ITGAV, COL1A1, CTSL, OAF, MIR4315-1, MIR4315-2, CBL, CSF2, SIGLEC15, MEPE,
PTH1R, PTGS2, COL1A2, CASR, CSK, BMP7, CLEC2D, CTSB, ITGB3, FGF23, SNX10, EPHB4, EFNB2, ITGAM, MMP2, TFE3, CASP3, GAB2, SPARC, TNFSF10, KNTC1, TREM2, SYK, SLC9B2, MMP1,
PTPRO, CXCL12, ADAM8, RAP1A, MAPK8, BMP6, IL17A, TNFRSF1A, LEP, VEGFA, P2RX7, CCR1, PTGER4, CCL2, EDA, CD44, PTPN12, IL34, NFKBIA, MMP3, IHH, VCL, GSN, MAFB, NFATC2,
MMP14, FN1, FOSL1, TFEC, LTA, RAC1, GJA1, MGP, CYP27B1, RAC3, TIMP1, PPARG, IL4, ATP11A, IL6R, CD34, ATP6V1A, GC, BCL2L11, TLR4, FGF2, GPR68, IL1RN, TFEB, WNT3A,
CTTN, IAPP, OSM, PHEX, TSPO, TGFB2, MBTPS1, STAT3, SEMA4D, TNFRSF1B, DLX5, TMEM64, PXN, GUSB, ESR2, RHOU, PTPN11, DOCK5, BMP4, HEBP1, GOLM2, ADAM12, CD4, MAPK14, OTULINL,
PTPRD, CHN2, IL7, IRF6, PDGFRB, TRPV5, JDP2, SIRPA, LYZ, CALM1, NDUFAB1, FLT1, NF1, MGAM, CALM3, CALM2, IL3, CD47, B2M, ATF4, INS, RELB, NOG, STAT1, CD163,
TBC1D25, AHSG, TNFRSF6B, ZNF384, SMAD2, TWSG1, BTK, TLR2, ATP6V0D1, ANXA2R, ANXA2, PTPRC, ALB, FASLG, RAC2, AR, NEK8, SFRP1, LRP6, CREB1, GPNMB, IL18, ANKH, FGFR3, MTOR,
NOTCH1, EGFL6, MAPK3, PCNA, CCN2, LPXN, SEMA3A, TP53, ENO2, INPP5D, RNF185, ACAN, MMP25, CST3, GBA1, ADO, PIAS3, KREMEN2, ADCY2, TGFB3, NOX1, PTS, RGS12, RXFP2, CAMK2B,
PTPN3, PGM1, BMPR2, HMGB1, CTSC, PTK2B, FSHR, GDNF, SWAP70, NMB, ATP6AP1, OSMR, SMURF1, TNFRSF12A, TAF8, IGFBP5, WNT10B, IKBKB, TAF12, ICAM1, CLDN18, RHOF, SLC1A1, IL1R1, CCL13,
NET1, SFRP2, FGF1, CDC42, HIVEP3, TRPV4, BMP5, MUL1, PLCG2, HBA2, NGF, ATP6V1C1, HBA1, OGN, CRP, CXCL8, FRZB, TIMP2, STAT6, LIFR, MMP7, DCAF13, JUND, MMP8, MAGEB18,
ANXA7, LTBP3, VAV1, LIMD1, ZNF446, BLNK, PDE4A, TAC1, FOXO4, PAX5, MSX2, GPR55, TYRO3, JAK2, LTBP2, CPXM1, SOX9, VCP, S1PR2, TANK, CCR5, FGD6, CCR2, DNTT, ADAM10,
BCAR1, LCP2, NPS, RGN, HSPA4, MYD88, PSMA7, HIF1A, CD9, NOX4, CNR1, HIVEP2, NMBR, WAS, GFAP, DECR1, FAAH, BCL2L1, GBP4, SLC39A1, ARHGAP27, CTSD, ADAM17, ACP2, BMP3,
MAP3K7CL, S100A9, ADRB1, MST1, ADAMTS5, CYLD, MAG, FOXP3, PLG, CD38, HRAS, CASP8, SERPINE2, CCND1, FGFR1, CTRC, EFNB1, CXCL2, EGFR, PLAU, CLEC5A, PLEKHG2, SYF2, TRAF3, VCAM1,
EFNA2, CTF1, CST5, PTGS1, KL, BCKDHA, HCK, WDFY3, ADRM1, SLC4A2, TSHR, IL33, S100B, ENPP1, TSPAN5, EMP1, CRTAP, NR3C1, BGN, TRPV1, TPM4, SDC1, SPHK1, BAX, SMAD3,
GLUL, RAB9A, NCF1C, CAMK2G, LRRC17, TOB2, SPI1, TRIP6, PTK2, FLNA, AMBN, COMP, HMOX1, CXCL5, CX3CR1, UPF2, LTF, ATG7, KLHL27, SYT7, SMAD5, P2RY12, OPRM1, USP6, DDX60,
TGFBR1, EGR2, IGFBP3, NOTCH2NLA, POSTN, BMPR1A, NOTCH2, MET, NCF1, PPP3CA, SFRP4, ANKRD28, INSL3, IFNB1, FLT3, GRP, LYN, TLN1, SOCS3, HDAC6, GNA15, IFNG, ABCD3, CNOT3, GNA11,
GIT2, FKBP7, FKBP9, C1QB, ZNF239, ZNF233, HYLS1, ATP6V0A4, HPD, CD300LF, DCN, ERMN, FKBP6, SEMA3D, CCN1, TLR9, TWF1, IL10, CNP, FKBP3, DLX6, PSMC6, TRAF5, CARD17P, PIEZO1,
SBNO2, SLC40A1, PDGFB, ITGB5, SMAD7, TWIST1, ADM, LIX1, TNFSF13B, CTNNB1, IL13, MRC1, CCL22, LRRK1, NFATC4, CD40LG, SDHAF2, NOS3, IL32, RNF146, ORAI1, KLK3, RELA, TGFBR2, TCF4,
WNT5B, NOS1, S100G, CD200, SLC1A2, THNSL2, S1PR1, CAMKK2, SH3BP5, CNR2, CCKBR, PRELP, ADAMTS4, ITGB1, CMPK2, CTSO, SLC1A3, EMC3, PENK, CCL5, FKBP10, BCL2A1, RPS19, P2RY2, PRKN,
GIPR, MAP3K7, GAS6, P3H1, CYSLTR2, MIF, OXCT2, ID2, SEMA7A, CHIT1, EGR1, AXIN1, PTPRE, GAPDH, IRF8, PPIP5K1, LTBP1, CD80, FLVCR2, CALCRL, AKT2, PROM1, TUBA1A, CRYAB, PANX2,
KCNA1, CAT, IGFBP4, FKBP2, ANXA5, DFFB, ASIC1, SLC17A9, NES, BDNF, MAP1B, TMBIM6, GCH1, ANXA4, EDN3, SELENOW, CASP9, UBA3, OXCT1, NGFR, KNG1, HSF1, EEF2, ANKRD23, GAS1,
SSTR2, CAV1, PLP1, CCN3, CLTA, SLC1A5, SSTR5, TF, CNTF, NT5E, ADRB2, KRT31, PYGO2, P2RY14, NOS2, SSTR1, PLA2G1B, SLC44A1, CDH2, GUCY2C, SLC29A2, NPR1, RGS8, ATP7A, MAOA,
GPX1, DNM2, SOD2, ACAT1, DPAGT1, THRA, NFE2L2, ST8SIA6, BAG4, MGMT, SLC11A2, DDIT3, MX2, GMFB, APP, KCNAB2, IRF1, SLC6A6, GPX5, SORT1, GPX4, THOP1, CRTAM, ENDOG, DENR,
ATP6V0C, SERPINF2, PPIF, UGT8, ENTPD2, SLC14A1, DES, ADCY8, SDHD, DAAM1, TTL, CLIC4, EDN1, CASP7, FKBP5, LRP4, SLC38A5, CYP20A1, CCND3, RGS19, ACTG1, NAPEPLD, NCAM1, HEY1, EDNRA,
PDZD2, MBTPS2, PANX1, CYP1A1, AQP4, IFT122, PTPRZ1, LDHA, CAV2, BEND3, MARS1, BBS2, ZNF79, HMBS, IGF1R, HSPA8, NUCLEOLIN, RD3, MIR27B, FKBP4, C1R, CCNC, NRP1, JAK1, HSPA5,
RGS16, IGFBP1, GRPR, NTF3, RGS7, MMEL1, BIRC5, MAPT, ACTB, HSPA9, PMP22, HPSE2, TMSB4X, CP, TRPC7, CAST, LEPR, COL18A1, TFAP2A, HOXB2, CDK4, CDKN1A, PISD, IDH2
